Organism: Mus musculus
Source: miEAA, miRTarBase mature

microRNAs (16):
mmu-miR-706, mmu-miR-136-5p, mmu-miR-1194, mmu-miR-758-3p, mmu-miR-5106, mmu-miR-10b-5p, mmu-miR-665-3p, mmu-miR-10a-5p, mmu-miR-3089-5p, mmu-miR-339-5p, mmu-miR-1954, mmu-miR-1195, mmu-miR-1199-5p, mmu-miR-298-5p, mmu-miR-709, mmu-miR-491-5p

microRNA set: Nrcam
